Organism: Drosophila melanogaster
Source: Gene Ontology annotations
Aspect: biological process
Evidence codes: IGI genetic interaction; IMP mutant phenotype

Genes annotated directly (3):
- bsk (basket): involved in, IGI with PXo PMID:37138087
- Cka (Connector of kinase to AP-1): involved in, IMP PMID:37138087
- PXo (P[[i]]-sensitive XPR1 orthologue): involved in, IMP PMID:37138087

GO term: regulation of cellular response to phosphate starvation
Any process that modulates the frequency, rate or extent of cellular response to phosphate starvation.
Identifier: GO:0140255
Parent terms: is a regulation of response to nutrient levels; is a regulation of cellular response to stress
Regulates: regulates cellular response to phosphate starvation
